Organism: Homo sapiens
Source: Enrichr library lncHUB lncRNA Co-Expression
Set type: genes whose expression correlates most with the named gene across public RNA-seq samples
Resource: https://amp.pharm.mssm.edu/lnchub/

Genes (100):
SLC6A3, NPHP3-ACAD11, FRZB, SEMA5B, EGLN3, SH3BP2, SLC15A4, PFKP, ACAD11, HILPDA, ENPP2, ANGPT2, TM4SF18, EXOC3L2, ANGPTL4, TAL2, PCDH12, TLR3, POFUT4, FBXO17, FAM13A, COL23A1, DYSF, CLEC14A, BCL6B,
FOXJ3, KISS1R, SLC5A10, APOLD1, SLC28A1, PLVAP, BNIP3, TGFA, NOL3, FLT4, GRB10, F8, ST8SIA4, BNIP3L, SLC17A4, CLEC18A, ADSS1, TMEM37, ALPK2, INSR, ADGRL4, UBA5, ASPA, GALNT14, CUBN,
CLEC18C, MYOCOS, MCHR1, HPCAL1, VWF, SLC17A3, GAL3ST1, ESM1, FBXO16, KDR, CES4A, NRIP2, KRABD3, ENPP3, AVPR1B, SMPDL3A, TNFAIP6, ZNF366, PLIN2, NPR3, CDK18, NOTCH4, NRP1, DIPK2B, GPR4,
PECAM1, DLL4, FLT1, FBXL5, SYNPO, ZNF395, CDH5, PDGFD, SLC6A13, SLC3A1, CLEC18B, TCN2, INSIG2, TNIP1, ENPEP, COXFA4L2, DAB2, DARS1, APLN, PHKA2, CNDP2, KSR1, RCBTB2, LDB2, SEC14L6

Set: OSTM1-AS1
